Gene set: GDM-1
Species: Homo sapiens
Database: Harmonizome dataset COSMIC Cell Line Gene CNV Profiles
Description: disease: monoblast; myelomonoblastic leukemia (Cell Line Ontology, CLO_0003467)
Set type: cell line
Association: gene-cell line associations by copy number variation of gene across cell lines
Measurement: copy number variation by microarray

Low copy number (3):
- CFHR3 (complement factor H related 3)
- CFHR1 (complement factor H related 1)
- CES1P1 (carboxylesterase 1 pseudogene 1)
